SHA 68
Homo sapiens, Probes & Drugs

Targets (6):
- FFAR4 (free fatty acid receptor 4): cellular pActivity 5.54
- APLNR (apelin receptor): cellular pActivity 5.65
- NPSR1 (neuropeptide S receptor 1): antagonist; biochemical pActivity 7.32; cellular pActivity 7.6
- GPR119 (G protein-coupled receptor 119): cellular pActivity 5.62
- ADRB2 (adrenoceptor beta 2): cellular pActivity 5.24
- GLP1R (glucagon like peptide 1 receptor): cellular pActivity 5.53
